Organism: Homo sapiens
Source: Probes & Drugs

Targets (6):
- F10 (coagulation factor X): biochemical pActivity 5.48
- PRSS2 (serine protease 2): biochemical pActivity 6.89
- PRSS1 (serine protease 1): biochemical pActivity 6.89
- F2 (coagulation factor II, thrombin): biochemical pActivity 8.89
- PLAT (plasminogen activator, tissue type): biochemical pActivity 5.62
- PRSS3 (serine protease 3): biochemical pActivity 6.89

Compound: RWJ-671818
